Aipysurus laevis: curated Gene Ontology annotations
Source: UniProt-GOA
Evidence codes: EXP inferred from experiment

extracellular region (cellular component, GO:0005576)
- P32879 (Short neurotoxin A): located in, EXP PMID:1259717
- P19959 (Short neurotoxin B): located in, EXP PMID:1259717
- P19958 (Short neurotoxin C): located in, EXP PMID:1259717
